carcinoma cell line
Homo sapiens, TISSUES (Jensen lab), knowledge channel; confidence from 1 to 5

Identifier: BTO:0000297
Parent terms: is a epithelial cell line
Child terms with annotated genes: adenocarcinoma cell line (23)
Aspect: BrendaTissueOBO

Genes annotated directly: confidence 4, UniProtKB-RC (23):
- TACC1 (transforming acidic coiled-coil containing protein 1)
- PRSS1 (serine protease 1)
- TSHR (thyroid stimulating hormone receptor)
- RIPK2 (receptor interacting serine/threonine kinase 2)
- BRI3 (brain protein I3)
- PQBP1 (polyglutamine binding protein 1)
- NAA15 (N-alpha-acetyltransferase 15, NatA auxiliary subunit)
- RARRES2 (retinoic acid receptor responder 2)
- CD47 (CD47 molecule)
- RAMAC (RNA guanine-7 methyltransferase activating subunit)
- EMCN (endomucin)
- PLAAT4 (phospholipase A and acyltransferase 4)
- UBE2E3 (ubiquitin conjugating enzyme E2 E3)
- MUC17 (mucin 17, cell surface associated)
- VMA12 (vacuolar ATPase assembly factor VMA12)
- RRP7A (ribosomal RNA processing 7 homolog A)
- LGALS3 (galectin 3)
- ENTPD4 (ectonucleoside triphosphate diphosphohydrolase 4)
- CBLC (Cbl proto-oncogene C)
- TMCO1 (transmembrane and coiled-coil domains 1)
- TP53 (tumor protein p53)
- PPHLN1 (periphilin 1)
- CNPY2 (canopy FGF signaling regulator 2)
